Organism: Caenorhabditis elegans
Source: Alliance of Genome Resources disease annotations
Evidence codes: IEA electronic annotation

Associated genes (1):
- F23F1.5 (Snurportin-1): implicated via orthology, IEA based on SNUPN (Hsa)

Disease: autosomal recessive limb-girdle muscular dystrophy type 29
An autosomal recessive limb-girdle muscular dystrophy characterized by onset of muscle weakness predominantly affecting the proximal lower limbs, although upper limb involvement also occurs that has material basis in homozygous or compound heterozygous mutation in the SNUPN gene on chromosome 15q24.
Identifier: DOID:0061134
Synonyms: LGMDR29; SNUPN DEFICIENCY MUSCULAR DYSTROPHY
Parent terms: is a autosomal recessive limb-girdle muscular dystrophy
